Organism: Mus musculus
Source: miEAA, miRTarBase mature

microRNAs (4):
mmu-miR-677-5p, mmu-miR-383-5p, mmu-miR-667-3p, mmu-miR-9-5p

microRNA set: Disp2
